Phenotype: cleavage furrow defective
Species: Caenorhabditis elegans
Database: WormBase phenotype annotations
Description: Cells exhibit defects in the formation, maintenance or termination of the groove in the cell surface near the old metaphase plate during cytokinesis.
Identifier: WBPhenotype:0002410
Parent terms: is a cytokinesis variant
Child terms with annotated genes: cleavage furrow defective early emb (143)

Genes whose perturbation gives this phenotype (7):
- elc-1 (Elongin-C): (RNAi) WBPaper00026616
- icp-1 (Inner centromere protein ARK-binding domain-containing protein): (RNAi) WBPaper00004389
- nmy-2 (Myosin-11): (allele) WBPaper00035593
- rab-6.1 (Ras-related protein rab-6.1): (RNAi) WBPaper00041559
- elb-1 (Ubiquitin-like domain-containing protein): (RNAi) WBPaper00026616
- apo-4: (allele) WBPaper00003469
- air-2 (Aurora/IPL1-related protein kinase 2): (RNAi) WBPaper00004389

Further genes annotated to more specific terms (140):
21ur-15248, acs-1, air-1, ani-1, ani-2, arf-1, arx-1, arx-2, atn-1, atx-2, bir-1, calu-1, car-1, cdc-25.1, cdc-42, cdc-48.1, cdc-48.2, cdl-1, ced-10, chc-1, cin-4, cnx-1, copb-1, cpn-1, cyb-3,
cyk-1, cyk-3, cyk-4, dli-1, dut-1, dyn-1, ecps-1, ect-2, ego-1, enpl-1, esyt-2, F33D11.10, F35A5.8, F56C9.12, gck-1, gdi-1, gna-2, gpr-1, gpr-2, gsp-2, H31G24.1, ifa-1, ify-1, jac-1, K06A5.2,
K07C11.11, kel-8, klp-12, klp-18, klp-19, klp-7, knl-2, let-502, lig-1, lrr-1, M03D4.4, mbk-2, mcm-5, mcm-6, mel-28, mfap-1, mig-2, mix-1, mlc-4, ndc-80, npp-20, npp-9, nud-1, par-2, par-3,
par-4, pcn-1, pes-7, pfn-1, pid-3, plk-1, plst-1, pold-1, pri-1, pri-2, ptr-2, R09B5.11, rab-7, rac-2, rack-1, ran-3, rfc-1, rfc-3, rfc-4, rfl-1, rga-3, rga-8, rho-1, rig-4, rme-1,
rnr-1, rpa-1, rpb-11, rpn-9, rsa-1, sas-2, scyl-1, sds-22, sec-3, sec-31, smc-4, snx-1, spd-1, spd-2, spd-5, spt-16, swsn-6, T04A8.7, T24C4.5, tac-1, taf-5, tbb-2, tbg-1, top-2, tor-2,
ubc-12, unc-44, unc-45, vrk-1, W03C9.5, wsp-1, wve-1, Y57A10A.5, Y73B3B.1, Y73B3B.3, zen-4, ZK1127.5, ZK632.18, zyg-8, zyg-9
